PRDM11
Homo sapiens, miEAA, miRTarBase mature

microRNAs (6):
hsa-miR-17-3p, hsa-miR-335-5p, hsa-miR-544a, hsa-miR-3158-5p, hsa-miR-1205, hsa-miR-1184
